Ebstein-Bezieau neurodevelopmental syndrome
Xenopus laevis, Alliance of Genome Resources disease annotations

A autosomal dominant intellectual developmental disorder characterized by neurodevelopmental delay, intellectual disability, and varying congenital malformations, most commonly skeletal and cardiac, that has material basis in heterozygous mutation in the PSMC3 gene on chromosome 11p13.

Identifier: DOID:0070693
Parent terms: is a autosomal dominant intellectual developmental disorder
Evidence codes: IEA electronic annotation

Associated genes (2):
- psmc3.L (proteasome 26S subunit, ATPase 3 L homeolog): implicated via orthology, IEA based on PSMC3 (Hsa)
- psmc3.S (proteasome 26S subunit, ATPase 3 S homeolog): implicated via orthology, IEA based on PSMC3 (Hsa)
